Set: CTCF_K562_hg19_3 (part 1 of 2)
Species: Homo sapiens
Database: Harmonizome dataset ENCODE Transcription Factor Binding Site Profiles
Set type: transcription factor binding site profile
Association: gene-transcription factor binding site profile associations by binding of transcription factor near transcription start site of gene in cell line
Measurement: transcription factor DNA-binding by ChIP-seq

Genes (4668):
A2ML1, AAA1, AAAS, AADAT, AAMDC, AARD, AARS2, AARSD1, AASDHPPT, ABCA1, ABCA15P, ABCA17P, ABCA2, ABCA3, ABCB10, ABCB8, ABCC10, ABCC5, ABCD1, ABCD4, ABHD14A, ABHD14A-ACY1, ABHD14B, ABHD15, ABHD18,
ABHD3, ABHD5, ABHD6, ABHD8, ABI1, ABITRAM, ABLIM3, ABO, ABR, ABT1, ABTB2, ABTB3, ACAD10, ACAD11, ACAP3, ACBD4, ACBD5, ACCS, ACHE, ACIN1, ACOT1, ACOT13, ACP2, ACSF2, ACSM1,
ACSS2, ACTB, ACTL10, ACTL6A, ACTL7B, ACTL8, ACTL9, ACTR1A, ACTR1B, ACY1, ADAM12, ADAM15, ADAM17, ADAMTS15, ADAMTS16, ADAMTS17, ADAMTS3, ADAMTS7, ADAMTSL2, ADAMTSL5, ADCK5, ADCY4, ADCY5, ADCYAP1, ADD2,
ADGRB2, ADGRB3, ADGRE2, ADGRG3, ADIRF, ADISSP, ADK, ADNP, ADORA1, ADORA2B, ADPGK, ADPRM, ADPRS, ADRA1B, ADRA2A, ADRA2B, ADRA2C, ADRB3, ADRM1, ADSL, ADSS1, ADSS2, AFDN, AFDN-DT, AFF1,
AFMID, AFTPH, AGAP1, AGAP3, AGBL3, AGFG1, AGO1, AGO2, AGRN, AHCY, AHCYL1, AHRR, AHSA1, AHSG, AIF1L, AIMP2, AIPL1, AIRIM, AJAP1, AJM1, AJUBA, AK3, AKAP1, AKAP8L, AKR1B15,
AKR1C2, ALAD, ALDH1A2, ALDH3B1, ALDH5A1, ALDH9A1, ALG10, ALG10B, ALG13, ALG1L1P, ALG3, ALG5, ALG9, ALK, ALKAL2, ALKBH1, ALKBH2, ALKBH4, ALKBH5, ALKBH8, ALOXE3, ALPL, ALS2CL, AMFR, AMIGO2,
AMMECR1L, AMZ1, ANAPC2, ANGEL1, ANGPT1, ANGPTL4, ANKFY1, ANKH, ANKK1, ANKLE1, ANKLE2, ANKMY1, ANKRD10, ANKRD13B, ANKRD13D, ANKRD16, ANKRD17, ANKRD18DP, ANKRD19P, ANKRD2, ANKRD20A1, ANKRD20A11P, ANKRD20A2P, ANKRD20A3P, ANKRD20A4P,
ANKRD20A5P, ANKRD20A8P, ANKRD31, ANKRD36, ANKRD36B, ANKRD39, ANKRD44, ANKRD46, ANKRD50, ANKRD52, ANKRD53, ANKRD6, ANKRD63, ANKS6, ANO9, ANP32B, ANTKMT, ANTXR1, ANXA2P2, ANXA2R, ANXA5, ANXA7, AOC2, AP1AR, AP2A2,
AP3M1, AP3M2, AP4B1, AP4E1, AP5S1, APBA1, APBA2, APBA3, APBB2, APCDD1L, API5, APOA1, APOA5, APOB, APOBEC1, APOBEC3B, APOBEC3C, APOBEC3D, APOBEC3F, APOC2, APOC4, APOC4-APOC2, APOD, APOE, APOL2,
APOL5, APOM, APOO, APP, APRT, AQP3, AQP6, AQP7, AQP7P1, AQP7P3, AQR, ARAF, ARAP1, ARC, AREG, ARF3, ARF5, ARFGAP2, ARFRP1, ARG2, ARHGAP11B, ARHGAP22, ARHGAP27, ARHGAP4, ARHGAP42,
ARHGDIA, ARHGEF12, ARHGEF16, ARHGEF17, ARHGEF39, ARHGEF40, ARID2, ARID5B, ARIH1, ARIH2, ARIH2OS, ARK2N, ARL15, ARL2, ARL2-SNX15, ARL2BP, ARL3, ARL4A, ARL5C, ARL6IP1, ARL6IP4, ARL6IP6, ARL8B, ARMC10, ARMC12,
ARMC5, ARMCX6, ARMH3, ARPC1A, ARPC3, ARRB1, ARRB2, ARRDC3, ARSA, ARSG, ARSI, ARSK, ART1, ART4, ARTN, ARV1, ASAP2, ASB6, ASB8, ASB9P1, ASCL2, ASF1A, ASF1B, ASIC1, ASNSD1,
ASPHD1, ASTL, ATAD2B, ATF1, ATF4, ATF6B, ATF7IP, ATG101, ATG13, ATG16L1, ATG16L2, ATG2A, ATL1, ATL2, ATL3, ATM, ATMIN, ATN1, ATOSA, ATOSB, ATP1B3, ATP2A3, ATP2B4, ATP5F1D, ATP5MC2,
ATP5ME, ATP5MJ, ATP6V0CP3, ATP6V0D1, ATP6V0E1, ATP6V1A, ATP6V1D, ATP6V1F, ATP6V1G2, ATP7A, ATP8B2, ATP8B3, ATXN1, ATXN3, ATXN7L1, ATXN7L3, ATXN7L3B, AURKAIP1, AVIL, AVPI1, AVPR1A, AXIN1, AZGP1P1, AZIN1, B3GALNT2,
B3GALT4, B3GALT6, B3GAT2, B3GAT3, B3GLCT, B4GALNT1, B4GALT3, B4GALT4, B4GALT6, BACC1, BAG3, BAHD1, BAIAP2L1, BAK1, BAMBI, BANP, BASP1, BASP1-AS1, BATF2, BATF3, BAZ2A, BBS10, BBS12, BBS5, BCAM,
BCAP29, BCAP31, BCAR3, BCAS4, BCL2L1, BCL2L11, BCL6B, BCL7C, BCO2, BCOR, BCR, BCRP2, BCS1L, BDH2, BECN1, BEND3, BEND6, BEST4, BEX5, BGN, BHLHE40, BHMT, BICD1, BICD2, BICDL1,
BICDL3P, BICRA, BIRC2, BIRC3, BIRC7, BIVM, BLCAP, BLOC1S3, BLTP2, BLVRB, BMF, BMP1, BMS1P1, BNIP1, BNIP2, BNIP3L, BOD1, BOD1L1, BOLA2, BOLA2B, BOLA3, BOLA3-DT, BPI, BPIFA2, BPTF,
BRAF, BRAP, BRAT1, BRCA1, BRD4, BRD8, BRF2, BRI3BP, BRPF3, BRWD1, BRWD1-AS1, BTBD17, BTBD18, BTG1, BTG2, BTN2A3P, BUB1, BYSL, BZW1, C10orf120, C10orf71, C11orf24, C11orf86, C12orf42, C12orf57,
C12orf71, C14orf119, C15orf40, C16orf86, C16orf95, C18orf54, C19orf12, C19orf81, C1GALT1, C1orf115, C1orf220, C1orf35, C1orf50, C1orf52, C1orf56, C1QBP, C1QC, C1QL4, C1R, C1RL, C1RL-AS1, C1S, C20orf141, C20orf203, C2CD5,
C2orf81, C3orf18, C3orf36, C3orf49, C3orf80, C4orf46, C6orf89, C8G, C8orf82, C9orf163, C9orf40, C9orf50, CA1, CA11, CA13, CA14, CA2, CAB39, CAB39L, CABLES2, CABP1, CACNA1H, CACNA1S, CACNB3, CACNG7,
CACYBP, CAD, CADM1, CAGE1, CALB2, CALCB, CALHM5, CALR, CAMK1D, CAMKK2, CAMLG, CAMTA2, CAPN1, CAPN5, CAPN7, CAPRIN2, CARD9, CARHSP1, CARINH, CARM1, CARMIL1, CARMIL2, CARNMT1, CARS1, CASKIN1,
CASKIN2, CASP10, CASP2, CASP3, CASP6, CASP7, CASP8, CASTOR1, CASTOR3P, CATIP, CATSPER4, CATSPERD, CATSPERG, CATSPERZ, CAV1, CBL, CBLL1, CBLN1, CBLN2, CBR4, CBS, CBX2, CBX4, CBX6, CC2D2B,
CCBE1, CCDC107, CCDC110, CCDC124, CCDC127, CCDC137, CCDC142, CCDC144A, CCDC144BP, CCDC144CP, CCDC144NL, CCDC148, CCDC149, CCDC171, CCDC175, CCDC178, CCDC184, CCDC24, CCDC28B, CCDC42, CCDC59, CCDC6, CCDC63, CCDC66, CCDC69,
CCDC7, CCDC71L, CCDC73, CCDC80, CCDC83, CCDC85A, CCDC85B, CCDC87, CCDC88C, CCDC92, CCDC97, CCER1, CCL1, CCL27, CCL8, CCN1, CCNA2, CCND1, CCNF, CCNL2, CCPG1, CCR1, CCR10, CCR5, CCS,
CCT2, CCZ1, CCZ1B, CD14, CD160, CD164, CD209, CD22, CD274, CD276, CD300LB, CD300LG, CD55, CD58, CD6, CD80, CD82, CD83, CD8A, CD99P1, CDAN1, CDC14A, CDC14B, CDC20, CDC20B,
CDC26, CDC34, CDC37, CDC37L1, CDC40, CDC42BPG, CDC42EP1, CDC42EP2, CDC42EP4, CDC42SE1, CDC7, CDC73, CDCA8, CDH23, CDH24, CDIPT, CDK11A, CDK11B, CDK13, CDK17, CDK2AP1, CDK3, CDK5, CDK5RAP3, CDK9,
CDKL4, CDKN1C, CDKN2C, CDKN2D, CDKN3, CDPF1, CDRT15P3, CDS2, CEACAM1, CEACAM3, CEACAM5, CEACAM6, CEACAM8, CEBPA, CEBPB, CEBPD, CEBPE, CEBPG, CECR3, CELF1, CELF5, CELSR3, CEMIP, CEMIP2, CENATAC,
CENPB, CENPN, CENPO, CENPS, CENPS-CORT, CEP104, CEP120, CEP135, CEP162, CEP43, CEP57L1, CEP70, CEP85, CEP95, CERCAM, CERS1, CES3, CETN1, CETN4P, CFAP276, CFAP299, CFAP52, CFAP58, CFAP68, CFAP69,
CFAP77, CFD, CFLAR-AS1, CGB1, CGB2, CGRRF1, CHAF1A, CHCHD10, CHD1L, CHD2, CHD9, CHEK1, CHGB, CHMP4C, CHMP6, CHP1, CHPF, CHPT1, CHRFAM7A, CHRM1, CHRNA3, CHRND, CHRNE, CHST11, CHST13,
CHST2, CIAO1, CIAO3, CIART, CIB1, CIB2, CILK1, CILP, CIMIP5, CIROZ, CISD3, CISH, CITED2, CITED4, CIZ1, CKAP2, CKB, CKLF, CKLF-CMTM1, CLCF1, CLCN2, CLCN3, CLDN1, CLDN2, CLDN6,
CLEC11A, CLEC12B, CLGN, CLIP1, CLN3, CLOCK, CLPB, CLSPN, CLTA, CLTB, CLU, CLUL1, CMKLR1, CMPK2, CMTM3, CMTM4, CNDP2, CNEP1R1, CNIH1, CNMD, CNNM2, CNNM3, CNNM4, CNOT11, CNOT6L,
CNPY1, CNPY2, CNTFR, CNTNAP1, COCH, COG1, COG2, COG8, COIL, COL12A1, COL13A1, COL14A1, COL16A1, COL1A1, COL1A2, COL20A1, COL22A1, COL23A1, COL26A1, COL27A1, COL6A4P1, COL8A2, COL9A2, COLEC11, COMMD2,
COMMD8, COMT, COMTD1, COPS5, COPS7B, COPS8, COPZ1, COQ10A, COQ2, COQ6, CORIN, CORO1C, CORO2A, COX11, COX14, COX15, COX6A1, COX7A2L, COX7B, COXFA4L2, COXFA4L3, CPA1, CPE, CPEB1, CPEB3,
CPED1, CPNE2, CPNE4, CPNE5, CPNE7, CPNE8, CPSF1, CPZ, CR2, CRABP2, CRACR2A, CRB2, CRBN, CREB3L1, CREB3L2, CREB3L4, CREB5, CREBZF, CREG2, CRELD1, CREM, CRH, CRIP1, CRK, CRKL,
CRLF3, CRPPA, CRY1, CRYAA, CRYBB2P1, CRYZ, CSAD, CSDE1, CSF3, CSH1, CSH2, CSHL1, CSMD3, CSNK1A1, CSNK1G1, CSPP1, CSRNP1, CST9, CSTF2, CT45A1, CT45A2, CT45A3, CT45A5, CT45A6, CT55,
CT62, CTAG1A, CTAG1B, CTBP2, CTCF, CTCFL, CTDSPL2, CTHRC1, CTNNA3, CTR9, CTSA, CTSL, CTSO, CTTNBP2NL, CTXN1, CUL5, CUTC, CUX1, CXCL1, CXCL11, CXCL12, CXCL2, CXCL3, CXorf58, CXorf66,
CXXC1, CXXC5, CYB561, CYB561D1, CYB5D1, CYB5R1, CYC1, CYP20A1, CYP26A1, CYP2A13, CYP2A6, CYP46A1, CYP4V2, CYP51A1, CYREN, CYRIB, CYSTM1, D2HGDH, DAB1, DAB2, DACT3, DAGLA, DALRD3, DAPK1, DAPK2,
DAPK3, DAZAP1, DBIL5P, DBNDD1, DCAF17, DCAF5, DCLRE1B, DCTD, DCTN1, DCTN6, DCTPP1, DCXR, DDAH1, DDAH2, DDIT4, DDOST, DDTL, DDX11L1, DDX11L10, DDX11L2, DDX11L9, DDX18, DDX20, DDX21, DDX23,
DDX3X, DDX46, DDX47, DDX5, DDX6, DEAF1, DECR1, DECR2, DEF6, DEF8, DEFB121, DEFB123, DEFB132, DEK, DENND1C, DENND4B, DENND6B, DENR, DESI2, DET1, DFFB, DGAT1, DGAT2, DGCR5, DGCR6,
DGCR6L, DGKA, DGKH, DHDH, DHRS13, DHRS2, DHRS4, DHRS4-AS1, DHRS4L1, DHRS7, DHX34, DHX35, DHX8, DHX9, DIAPH1, DIP2B, DIPK1A, DIPK2A, DIRAS3, DIRC3, DISP3, DKK1, DKK2, DKKL1, DLAT,
DLEC1, DLK2, DLL3, DLL4, DLX2, DLX3, DMAC2, DMAC2L, DMAP1, DMTN, DNAAF2, DNAAF3, DNAAF9, DNAH7, DNAJB2, DNAJB8-AS1, DNAJC11, DNAJC22, DNASE1, DNLZ, DNM1, DNM1P41, DNM2, DNMBP, DNMT3A,
DNMT3B, DNPEP, DNPH1, DNTTIP1, DOC2GP, DOCK6, DOCK8, DOCK8-AS1, DOK2, DOP1A, DPAGT1, DPEP3, DPH1, DPH7, DPP3, DPP8, DPP9, DPY19L1, DPYSL5, DRC12, DRC2, DRC8, DRD1, DSN1, DTD1,
DTL, DTWD2, DTX4, DUSP1, DUSP10, DUSP11, DUSP12, DUSP13B, DUSP16, DUSP18, DUSP23, DUSP5P1, DUSP9, DVL1, DYNC1LI2, DYNC2H1, DYNLL1, DYNLL2, DYRK3, DYSF, E2F2, E4F1, EARS2, ECE2, ECI1,
ECSIT, EDN1, EEA1, EEF1A2, EEF1D, EEF2, EEF2K, EEIG2, EFCAB11, EFHD1, EFNA4, EFNB1, EFNB2, EGLN2, EGR1, EGR2, EGR3, EHBP1L1, EHD1, EHD2, EHD3, EI24, EID2, EID2B, EIF1,
EIF1B, EIF2B4, EIF2D, EIF2S1, EIF2S3, EIF3C, EIF3CL, EIF3F, EIF3G, EIF3J, EIF4EBP1, EIF4EBP3, EIF5B, ELAPOR1, ELAPOR2, ELAVL3, ELF3, ELF4, ELF5, ELFN1, ELFN2, ELK4, ELL, ELL2, ELL3,
ELMO1, ELMO3, ELMOD2, ELN, ELOA2, ELOA3BP, ELOA3P, ELOF1, ELOVL1, ELOVL2, ELOVL4, ELOVL7, ELP1, ELP6, EME2, EML3, EML5, EMP2, ENC1, ENDOG, ENKD1, ENO1, ENO1-AS1, ENOPH1, ENOSF1,
ENTREP3, EOGT, EOLA2, EP400, EPAS1, EPB41L4A, EPB41L4A-AS1, EPB41L4B, EPB42, EPC1, EPCIP-AS1, EPHA1, EPHA10, EPHA2, EPHA4, EPHB1, EPHB2, EPHB3, EPHB4, EPHB6, EPHX1, EPM2AIP1, EPN2, EPN3, EPOP,
EPOR, EPPIN, EPPIN-WFDC6, EPRS1, EPX, ERBB3, ERBIN, ERC2, ERCC4, ERCC5, ERI2, ERLIN2, ERMN, ERMP1, ERP27, ERP29, ESAM, ESCO1, ESPL1, ESPN, ESRP1, ESRRA, ESS2, ESYT1, ESYT2,
ETFDH, ETS2, EVI5L, EXD1, EXD3, EXO1, EXOC3L4, EXOG, EXOSC3, EXOSC6, EXOSC8, EXT2, EXTL3, EYA3, F10, F11R, F2R, F2RL3, F5, FAABTP, FADS1, FAF1, FAF2, FAHD2A, FAIM2,
FAM106A, FAM106C, FAM131C, FAM133B, FAM156A, FAM161B, FAM162A, FAM167A, FAM167B, FAM168A, FAM171A1, FAM171A2, FAM177B, FAM184A, FAM193B, FAM194C, FAM199X, FAM215A, FAM216A, FAM217B, FAM220A, FAM225A, FAM225B, FAM226A, FAM226B,
FAM234A, FAM241B, FAM27B, FAM32A, FAM3C, FAM50B, FAM66A, FAM66B, FAM66C, FAM66D, FAM66E, FAM76A, FAM78A, FAM78B, FAM86B2, FAM89B, FAM8A1, FAM90A25P, FAM9B, FANCF, FANCI, FAR1, FASN, FASTKD4, FATE1,
FBH1, FBL, FBN3, FBXL13, FBXL19-AS1, FBXL8, FBXL9P, FBXO11, FBXO16, FBXO17, FBXO31, FBXO34, FBXO4, FBXO42, FBXO43, FBXO6, FBXO7, FBXW5, FCGR1BP, FCHO2, FCHSD2, FCN3, FCSK, FDPS, FDX1,
FDXACB1, FEM1A, FEM1B, FERMT3, FES, FFAR1, FFAR3, FGD6, FGF1, FGF18, FGF19, FGF7, FGF8, FGFBP2, FGFBP3, FGFR1, FGFR4, FHIP2A, FHL3, FHOD1, FHOD3, FIBCD1, FIBP, FIGLA, FIMP1,
FIS1, FITM2, FJX1, FKBP10, FKBP7, FKBP8, FKBPL, FLAD1, FLJ25758, FLJ33534, FLJ36000, FLJ36777, FLJ42351, FLJ42627, FLJ45513, FLNA, FLNB, FLOT2, FLT3LG, FLT4, FLVCR2, FMC1, FMNL3, FMO4, FNDC1,
FNDC5, FNDC8, FNIP1, FNTB, FOXA1, FOXA2, FOXA3, FOXD2, FOXK1, FOXL2, FOXL2NB, FOXO1, FOXS1, FRA10AC1, FRG1, FRG1BP, FRMD6-AS1, FRS2, FRS3, FRYL, FSCN1, FSIP2, FST, FSTL3, FSTL4,
FTCDNL1, FTSJ1, FTSJ3, FUBP1, FUCA1, FUCA2, FUNDC1, FUT8, FXN, FXR1, FXR2, FXYD3, FXYD5, FXYD7, FYB2, FYN, FYTTD1, FZD4, FZD5, FZD8, G3BP1, GAA, GAB2, GABBR2, GABPB2,
GABRA5, GAD1, GADD45B, GADD45G, GALK1, GALNS, GALNT10, GALNT11, GALNT14, GALNT16, GALNT4, GALT, GAPDH, GAPVD1, GAREM1, GAREM2, GARIN1A, GAS1, GAS2L1, GASK1B, GATA3, GATA6, GATAD1, GATAD2B, GATB,
GBA1, GBA1LP, GBX1, GBX2, GCH1, GCHFR, GCLC, GCLM, GDAP1L1, GDAP2, GDF1, GDF11, GDF15, GDF5, GDF9, GDPD1, GDPD3, GDPD5, GDPGP1, GEMIN4, GFER, GFI1B, GFM1, GGA1, GGACT,
GGNBP1, GGT3P, GGT6, GGT7, GGT8P, GGTA1P, GGTLC2, GH1, GH2, GHITM, GHR, GIGYF1, GINM1, GINS4, GIPC3, GJA10, GJC1, GJC3, GJD3, GLI1, GLIPR1L1, GLIPR1L2, GLIPR2, GLIS2, GLOD5,
GLRA1, GLRA2, GLTP, GLTPD2, GLUD2, GLUL, GMIP, GMPR, GMPS, GNAS, GNAS-AS1, GNAT1, GNB1L, GNPDA1, GNPTAB, GOLIM4, GOLT1A, GON7, GOPC, GORASP2, GOSR1, GOT2, GP1BB, GPAT2, GPAT4,
GPATCH4, GPCPD1, GPER1, GPKOW, GPN3, GPR108, GPR142, GPR156, GPR160, GPR3, GPR35, GPR37L1, GPR55, GPRASP1, GPRASP2, GPRC5B, GPRIN1, GPX8, GRAMD1C, GRB2, GREB1, GRIK3, GRIK4, GRIN2A, GRIN3B,
GRK2, GRK5, GRM8, GRN, GRPR, GRSF1, GRWD1, GSDMB, GSDMD, GSE1, GSK3A, GSS, GSTA1, GSTA2, GSTA4, GSTP1, GTF2E2, GTF2H2, GTF2H2B, GTF2H2C, GTF2H2C_2, GTF2IRD2, GTF2IRD2B, GTF3A, GTPBP10,
GTPBP4, GTSE1, GTSE1-DT, GUCY2EP, GUK1, GULP1, GUSBP1, GUSBP15, GUSBP2, GUSBP3, GUSBP4, GUSBP5, GYG1, GYPE, GYS1, H19, H2AC17, H2AC20, H2AC21, H2AC25, H2AC2P, H2AC4, H2AC8, H2AX, H2AZ1,
H2AZ2, H2BC17, H2BC21, H2BC26, H2BC8, H3-3A, H3-3B, H3C2, H3P6, H4C11, H4C14, H4C15, H4C2, H4C3, H4C5, H6PD, HACD1, HAO2, HAPLN1, HAPLN2, HAPLN3, HARBI1, HAS2, HAS3, HAUS3,
HAUS7, HAX1, HBEGF, HBP1, HBQ1, HCG11, HCG25, HCN2, HCN3, HCRT, HCRTR1, HDAC10, HDAC3, HDAC5, HDAC7, HDDC3, HEATR3, HEATR5A, HEBP2, HECTD1, HECTD2, HELZ2, HEPACAM2, HERC6, HES1,
HES3, HES4, HES5, HEXIM2, HEYL, HFE, HGFAC, HGSNAT, HHEX, HIBADH, HIBCH, HIC1, HIC2, HIF1AN, HINT2, HINT3, HIPK1, HIPK2, HIRA, HLCS, HM13, HMCN1, HMG20A, HMGA1, HMGB3P1,
HMGCR, HMGN2, HMGXB3, HMOX2, HMX2, HNF1A-AS1, HNRNPDL, HNRNPF, HNRNPH1, HNRNPH3, HNRNPLL, HNRNPUL1, HOMER3, HOOK2, HOXA10, HOXA10-HOXA9, HOXB5, HOXC10, HPCA, HPCAL1, HPD, HPX, HRK, HROB, HS1BP3,
HS3ST2, HS3ST3B1, HSD17B1, HSD17B10, HSD17B14, HSD17B6, HSD17B7, HSD3B7, HSF2, HSP90AB1, HSPB7, HTR1A, HTR1E, HTR7, HUNK, HYAL2, HYAL3, HYCC2, HYOU1, HYPK, IARS1, IBA57, ICA1L, ICAM1, ICAM4,
IDE, IDH1, IDS, IDUA, IER2, IER3, IFFO1, IFI35, IFI6, IFITM2, IFITM5, IFNG, IFNL2, IFNL3, IFT38, IFT46, IGBP1, IGF2, IGF2BP1, IGFBP3, IGFBP4, IGFBP5, IGFBP6, IGFLR1, IGSF11,
IGSF22, IGSF9, IKZF3, IL12A, IL12B, IL13RA2, IL17D, IL19, IL1RAP, IL1RAPL2, IL20, IL27, IL27RA, IL36B, IL36R, IL6, IL6R, ILK, IMMP2L, IMP3, IMP4, ING2, ING5, INHBE, INIP,
INKA1, INKA2, INPP4B, INPP5E, INPP5K, INSL6, INSM2, INSRR, INSYN2B, INTS1, INTS14, INTS15, INTS3, INTS7, INTS8, IPO13, IPO7, IPO9, IQCN, IQGAP2, IQSEC3, IRAG1-AS1, IRAK2, IRAK4, IREB2,
IRF1, IRF2, IRF2BP2, IRF2BPL, IRF9, IRGM, IRGQ, IRS1, IRX6, ISCU, ISG20, ISG20L2, ISLR2, IST1, ISY1, ISY1-RAB43, ITFG2, ITGA10, ITGA3, ITGB3, ITGB8, ITLN1, ITLN2, ITM2B, ITPK1,
ITPR2, IZUMO4, JADE1, JADE2, JADE3, JAG2, JKAMP, JMJD6, JMJD8, JRK, JUN, JUNB, JUP, KAT2B, KAT5, KAT6B, KATNA1, KATNB1, KATNBL1, KAZALD1, KBTBD3, KCNA2, KCNA7, KCNB1, KCNC3,
KCND1, KCND2, KCNE1, KCNG3, KCNH1, KCNH4, KCNH8, KCNJ11, KCNJ2, KCNJ6, KCNJ8, KCNK13, KCNK15, KCNK5, KCNN4, KCNQ3, KCNT1, KCTD11, KCTD15, KCTD18, KCTD19, KCTD20, KCTD6, KDELR1, KDM1A,
KDM1B, KDM2A, KDM3B, KDM6B, KDM7A, KEL, KHDC1, KHK, KHNYN, KHSRP, KIAA0232, KIAA0513, KIAA1191, KIAA1328, KIAA1549L, KIAA1671, KIF14, KIF18B, KIF1B, KIF20A, KIF21A, KIF22, KIF25, KIF26A, KIF26B,
KIF27, KIF9, KIFAP3, KIFBP, KIFC2, KIRREL1, KISS1R, KIT, KIZ, KLC2, KLC3, KLF1, KLF16, KLHDC10, KLHDC8B, KLHDC9, KLHL12, KLHL15, KLHL18, KLHL21, KLHL22, KLHL27, KLHL30, KLHL35, KLHL8,
KLK10, KLLN, KMO, KMT2D, KMT2E, KMT5C, KPNA6, KPTN, KRABD5, KRI1, KRT82, KRT8P41, KRTAP10-7, KRTAP5-10, KRTAP5-5, KRTAP7-1, KRTCAP2, KRTCAP3, L2HGDH, L3HYPDH, LACTB2, LAMA5, LAMC3, LAMTOR1, LAMTOR2,
LANCL2, LANCL3, LARP7, LASP1, LBX2, LCAT, LCE1F, LCE3A, LCN10, LCN2, LCN8, LCOR, LCORL, LCTL, LDAF1, LDB1, LDHC, LETM1, LETM2, LETMD1, LGI4, LGR6, LHB, LHFPL7, LIAT1,
LIG3, LIMA1, LIMD1, LIMK2, LIN7B, LINC00160, LINC00173, LINC00207, LINC00221, LINC00226, LINC00229, LINC00235, LINC00240, LINC00254, LINC00273, LINC00324, LINC00466, LINC00475, LINC00482, LINC00518, LINC00574, LINC01011, LINC01465, LINC01551, LINC01600,
LINC01621, LINC02210, LINC02716, LINC02870, LINC02875, LINC02908, LINC02913, LINC03040, LINGO1, LIX1, LKAAEAR1, LLGL2, LMBR1, LMBR1L, LMBRD1, LMO1, LMOD1, LMOD3, LMTK2, LOC100128076, LOC100128164, LOC100128239, LOC100128531, LOC100129027, LOC100129520,
LOC100130093, LOC100130357, LOC100130417, LOC100130950, LOC100130987, LOC100131655, LOC100132062, LOC100132111, LOC100132287, LOC100132352, LOC100132356, LOC100132741, LOC100133050, LOC100133091, LOC100133286, LOC100133331, LOC100133920, LOC100190940, LOC100192426, LOC100268168, LOC100287042, LOC100288069, LOC100288181, LOC100288778, LOC100288814,
LOC100289561, LOC100499194, LOC100505478, LOC100505549, LOC100505622, LOC100505658, LOC100505666, LOC100505918, LOC100506368, LOC100506474, LOC100506746, LOC100506990, LOC100507140, LOC100507194, LOC100507373, LOC100507501, LOC100507577, LOC100507600, LOC100630918, LOC100630923, LOC100652770, LOC113230, LOC145783, LOC148413, LOC150776,
LOC153684, LOC154449, LOC154761, LOC256880, LOC283194, LOC283299, LOC283335, LOC283731, LOC284009, LOC284080, LOC284632, LOC284837, LOC284950, LOC285626, LOC285847, LOC286059, LOC286190, LOC344967, LOC388553, LOC389247, LOC391322, LOC439994, LOC440028, LOC440117, LOC440600,
LOC440700, LOC63930, LOC642236, LOC642852, LOC645513, LOC646938, LOC648691, LOC653486, LOC727710, LOC727924, LOC728084, LOC728743, LOC729609, LOC729737, LOC730101, LOC730102, LOC730668, LOC81691, LOC91450, LOC93622, LONP1, LOXHD1, LOXL1, LPA, LPCAT3,
LPCAT4, LPGAT1, LPIN1, LPIN3, LPXN, LRATD1, LRCH1, LRFN2, LRG1, LRIF1, LRIG2, LRP1, LRP10, LRP11, LRP4, LRRC10B, LRRC20, LRRC36, LRRC37A3, LRRC3C, LRRC41, LRRC4C, LRRC59, LRRC71, LRRC75A,
LRRC8C, LRRC8C-DT, LRRFIP2, LRRK1, LRRN3, LRWD1, LSG1, LSM11, LSM4, LSMEM1, LSR, LSS, LTB4R2, LTBP1, LTBP2, LUC7L2, LXN, LY6K, LYL1, LYN, LYRM9, LYSMD3, LZIC, LZTR1, LZTS2,
M6PR, MACF1, MACROH2A2, MAD2L1, MADCAM1, MAF, MAFA, MAFB, MAFG, MAFG-AS1, MAGEA8, MAGEB2, MAGED1, MAGEH1, MAGEL2, MAGIX, MAIP1, MAML2, MAN1A1, MAN1C1, MAN2A1, MAN2A2, MAN2B2, MAN2C1, MAP1LC3B,
MAP1LC3C, MAP2, MAP2K1, MAP2K7, MAP3K20, MAP3K3, MAP3K4, MAP3K5, MAP3K6, MAP4K2, MAP4K4, MAP4K5, MAP7, MAPK1, MAPK14, MAPK1IP1L, MAPK8IP3, MAPK9, MAPKAPK3, MAPKBP1, MAPT, MARCHF2, MARCHF3, MARCHF5, MARCHF7,
MARCHF9, MARCKS, MARCKSL1, MARF1, MARK2, MARS1, MAST1, MASTL, MAT2A, MAT2B, MATCAP1, MATN2, MATN4, MAVS, MAZ, MB, MBD2, MBD3, MBD5, MBLAC2, MBOAT1, MBOAT7, MBTPS1, MBTPS2, MC1R,
MC3R, MC5R, MCIDAS, MCL1, MCM10, MCM3AP, MCM3AP-AS1, MCTP1, MDM2, MDP1, MEAF6, MEAK7, MECOM, MECR, MED11, MED12L, MED13, MED14, MED17, MED20, MED23, MED4, MEF2D, MEG3, MEGF10,
MEGF11, MEGF8, MELTF, MELTF-AS1, MEPCE, MERTK, MESP1, MESP2, MEST, MET, METAP1, METRN, METTL17, METTL21A, METTL23, METTL25, METTL25B, METTL26, METTL2A, METTL2B, METTL5, METTL8, MEX3B, MFSD12, MFSD8,
MGA, MGARP, MGAT2, MGAT5B, MGC12916, MGC16275, MGC72080, MGRN1, MICAL1, MICAL2, MICAL3, MICALL1, MIDN, MIEN1, MIF, MIF4GD, MIGA2, MINDY1, MINDY2, MINK1, MINPP1, MIPEP, MIPOL1, MIR100HG, MIR101-1,
MIR101-2, MIR1181, MIR1224, MIR1226, MIR1228, MIR1238, MIR124-3, MIR126, MIR1260B, MIR1287, MIR129-1, MIR1306, MIR130A, MIR1322, MIR138-1, MIR141, MIR142, MIR143, MIR145, MIR148A, MIR148B, MIR153-1, MIR17, MIR17HG, MIR181C
